Organism: Homo sapiens
Source: Enrichr
Each entry lists marker genes of a cell type.

Dermal Cell Skin Human: PTPRC, SFRP2, WIF1, TCF4, THY1, CD34, DPP4
Distal Tubular Cell Kidney Human: SLC12A3, CHKB, CDH1, UMOD, DEFB1, SLC8A1
Dividing T Cell Spleen Human: TUBA1B, HMGB2, CORO1A, CD3D, GAPDH, IL7R
Effector CD4+ T Cell Blood Human: GZMK, GZMA, IFNG, PRF1, KLRB1
Effector CD4+ T Cell Peripheral Blood Human: GNLY, CD4, GZMB, SELL, PRDM1, PRF1, CD3E
Effector CD8 T Cell Blood Human: GZMK, FGFBP2, ZEB2, GZMB, CX3CR1, GZMA, NKG7, GZMH
Effector CD8+ T Cell Blood Human: GZMB, CX3CR1, GPR183, PRF1, S100A4
Effector CD8+ T Cell Peripheral Blood Human: GNLY, CD8A, GZMB, PRDM1, PRF1, CD3E
Effector Chondrocyte Articular Cartilage Human: KIF9, TPM4, RARRES2, CYSTM1, F3, DSC2
Effector Memory CD4+ T Cell Airway Human: CD4, IL2RA, FAS, CXCR5, FOXP3, IL7R
Effector Memory T Cell Brain Human: PTGER2, SELL, TCF7, KLRG1, IL7R
Effector Memory T Cell Intestine Human: EOMES, GZMK, CD27, KLRG1, CD44
Effector Memory T Cell Liver Human: CD52, LTB, TIMP1, TNFRSF4, IL7R
Effector Memory T Cell Peripheral Blood Human: CD4, CD8A, SELL, CXCR5, CD27
Effector Memory T Cell Spleen Human: CD52, LTB, TIMP1, TNFRSF4, IL7R
Effector T(Teff) Cell Blood Human: GZMK, IL23R, CXCR3, STAT4, TBX21, PRDM1, RORC, RUNX3
Embryonic Stem Cell Embryo Human: LIN28A, LEFTY2, REXO1, SOX2, TERT, NANOG, POU5F1, FUT4
Endocardial Cell Heart Human: NOTCH4, TBX20, GATA5, MSX1, NFATC1, ENG, KLF2, TBX3
Endocrine Cell Undefined Human: CHGA, CDCP1, TPH1, GCG, INS
Endothelial Cell Adipose Tissue Human: NGFR, CDH5, PTPRC, MCAM, VWF, PECAM1, PROM1, CD34
Endothelial Cell Bladder Human: CDH5, FLT1, VWF, PECAM1, SELE, VCAM1
Endothelial Cell Blood Human: CLDN5, FLT1, PTPRC, MCAM, KDR, PECAM1, RAMP2
Endothelial Cell Bronchial Vessel Human: CA4, PDPN, GJA5, PROX1, BMX
Endothelial Cell Capillary Human: NTRK2, FCN3, EPAS1, PRDX6, CA4, ZNF608, GPIHBP1
Endothelial Cell Colon Human: COL1A1, CDH5, MEOX1, VWF, KDR, PECAM1
Endothelial Cell Corneal Endothelium Human: TJP1, CDH2, COL8A1, SLC4A11, ATP1A1
Endothelial Cell Embryo Human: NT5E, CDH5, PTPRC, VWF, CXCR4, RUNX1, PECAM1
Endothelial Cell Esophagus Human: VWF, PECAM1, CLEC14A, ENG, RAMP2
Endothelial Cell Eye Human: GJA4, FLT4, VWF, PECAM1, SEMA3G, ENG
Endothelial Cell Intestine Human: GNG11, FLII, PECAM1, ENG, VEGFA
Endothelial Cell Lymphatic Vessel Human: PDPN, FLT4, PROX1, VEGFC, LYVE1
Endothelial Cell Testis Human: RBP7, NOTCH4, EGFL7, VWF, TIE1, PECAM1, HES1, PRSS23
Endothelial Cell Thyroid Human: ID1, MGP, ERG, TIMP3, PECAM1, RAMP2, TFPI
Endothelial Cell Vein Human: RGS5, PLVAP, SELP, NR2F2, HDAC9, VCAM1, PTGS1
Endothelial Progenitor Cell Blood Vessel Human: PGAP1, MCAM, KDR, PECAM1, PROM1
Endothelial Progenitor Cell Bone Marrow Human: FLT3, KIT, PECAM1, NANOG, THY1, PROM1
Enterocyte Colorectum Human: CA2, EPHX2, MEP1A, KRT20, FABP1
Enteroendocrine Cell Ileum Human: CHGB, SST, TPH1, GHRL, NTS, NEUROD1
Enteroendocrine Cell Stomach Human: CHGB, TPH1, PROX1, GAST, TAC1, NEUROG3
Epicardial Cell Heart Human: PDGFRB, WT1, GATA6, TCF21, GATA4, TBX5, TBX18

Collection: CellMarker 2024
